Gastritis
Homo sapiens, Enrichr library DisGeNET

Set type: genes associated with a disease
Resource: https://www.disgenet.org

Genes (180):
APEX1, MMP3, ITGAX, CRH, NOD1, SOX9, IL4, ARHGAP24, TXNDC5, IL1A, S100A8, MIR9-1, NFKB1, MIF, JUNB, PPARG, PTGS1, SHH, AGT, LRBA, GAST, MT-CO2, EBI3, MUC5AC, HAMP,
CYP3A4, IL15, CD44, TP53, SERPINE1, PGA3, IL1B, A4GNT, PDX1, IL10, BMS1, CBLIF, MIR150, CDKN2A, LGR5, MIR494, CCL20, MIR210, VDR, SMOX, L1TD1, ARID1A, CYP2C19, GATA6, TLR4,
RB1, LTBR, MIR490, MIR203A, CXCL1, TP53INP1, LRPPRC, NFKBIA, S100A9, NT5E, TFF1, JUN, ATP12A, TFF2, TP73, PEBP1, ADGRL1, MSH2, AGTR1, LILRB1, IL18, DEFB4A, BCL2, MIR499A, HGF,
MMP9, WNT5A, AICDA, POU5F1, RTL10, CDX1, FOS, MMP2, AIRE, CXCR5, HLA-DQA1, IL6ST, ODC1, STAT3, TNF, TERT, MUC6, CDH1, CXCL10, MBD3, BAG1, MIR7-1, RUNX3, DEFB1, SERPINB2,
ADGRL2, PTGDR2, PRTN3, FOSB, MIR650, HIF1A, HT, DEFB103B, IFNG, ATN1, CHST2, EGFR, REG4, PLCE1, CD69, IL6, ABL1, CDX2, MIP, HMOX1, PSCA, PROM1, HPGDS, JUND, MADCAM1,
NOS2, SLPI, GNE, PTGDS, FCGR3A, ABCB1, SFRP5, IRAK1, CCKBR, IL1RN, MIR146A, GHRH, KLF5, TBC1D9, UCN, TGFB1, CAV1, NR0B2, FOXP3, GHRL, DEFB4B, LEP, CSF2, TNFRSF1A, PTGS2,
IL32, SPP1, REM1, PGC, BCL10, IGH, SELE, MUC1, CXCL8, ENTPD1, MET, MPO, MLH1, POLR1H, PPRC1, KRT20, TSLP, SELL, IL17A, KITLG, MIRLET7C, CCL2, SETD2, SMO, MIR193B,
CCR6, MIR370, ACE, TLR2, FCGR3B
